Organism: Homo sapiens
Source: Harmonizome dataset GO Molecular Function Annotations 2025
Set type: molecular function
Association: gene-molecular function associations from curated gene annotations
Measurement: association by literature curation

Genes (84):
ABHD12 ABHD12B ABHD16A ABHD16B ABHD3 ABHD4 ASPG CLCF1 DDHD1 DDHD2 ENPP2 ENPP7 GDE1 GDPD1 GDPD3 GPLD1 LGALS13 LIPC LIPG LIPH LIPI LPL LYPLA1 LYPLA2 LYPLAL1
MGLL NAPEPLD NOTUM PDIA3 PITPNM3 PLA1A PLA2G10 PLA2G12A PLA2G15 PLA2G1B PLA2G2A PLA2G2D PLA2G2E PLA2G2F PLA2G4A PLA2G4B PLA2G4C PLA2G4D PLA2G4E PLA2G4F PLA2G6 PLAAT1 PLAAT2 PLAAT3 PLAAT4
PLAAT5 PLB1 PLBD1 PLBD2 PLCB1 PLCB2 PLCB3 PLCB4 PLCE1 PLCG1 PLCG2 PLCL1 PLD2 PLD3 PLD4 PLD6 PNLIP PNLIPRP1 PNLIPRP2 PNLIPRP3 PNPLA2 PNPLA3 PNPLA4 PNPLA6 PNPLA7
PRDX5 PRKCSH SACK1B SEC23IP SMPD1 SMPD2 SMPD3 SMPD4 SMPDL3A

Set: phospholipase activity
Catalysis of the hydrolysis of a glycerophospholipid. (Gene Ontology, GO_0004620)
Link: http://amigo.geneontology.org/amigo/term/GO:0004620
